Gene list: Ganglioside GQ1c (d18:0/26:1(17Z))
Species: Homo sapiens
Database: Harmonizome dataset HMDB Metabolites of Enzymes
Link: http://www.hmdb.ca/metabolites/HMDB11946
Set type: metabolite
Association: protein-metabolite associations by manual literature curation
Measurement: association by literature curation

Genes (39):
B3GALT5, B3GNT5, CD1A, CD1B, CD1C, CD1D, CD1E, CPTP, GBA2, GBGT1, GLTP, GLTPD2, GM2A, GPAA1, LBP, NPC2, PIGA, PIGB, PIGC, PIGF, PIGG, PIGH, PIGK, PIGL, PIGM,
PIGN, PIGO, PIGP, PIGQ, PIGS, PIGT, PIGU, PIGV, PIGW, PIGX, PIGY, PIGZ, PLEKHA8, PLEKHA8P1
